Organism: Caenorhabditis elegans
Source: WormBase anatomy annotations

Genes expressed here (1):
- dig-1 (Mesocentin): WBPaper00028377

Structure: SM1R.ap
post-embryonic cell of pedigree SM1R.ap
Identifier: WBbt:0007302
Parent terms: is a post-embryonic cell
